# Inflammatory Myofibroblastic Tumor

Organism: Homo sapiens
Source: DisGeNET, curated associations
Class: Neoplastic Process

Associated genes (6):
- ALK (ALK receptor tyrosine kinase): score 0.70; CGI, CTD, ORPHANET; 4 papers
- RANBP2 (RAN binding protein 2): score 0.57; CTD, ORPHANET; 2 papers
- TPM3 (tropomyosin 3): score 0.37; ORPHANET; 1 papers
- CLTC (clathrin heavy chain): score 0.35; ORPHANET; 1 papers
- TPM4 (tropomyosin 4): score 0.33; ORPHANET; 1 papers
- CARS1 (cysteinyl-tRNA synthetase 1): score 0.31; ORPHANET; 2 papers

UMLS: C0334121
